RNF144A (Homo sapiens): relations recorded in curated interaction databases

RNF144A interacts with ADD1 (BioGRID) [PMID 29212245]; BMI1 (BioGRID) [PMID 30658672]; CALML5 (BioGRID) [PMID 29212245]; CAND1 (BioGRID) [PMID 29212245]; CASK (BioGRID) [PMID 29212245]; CD109 (BioGRID) [PMID 29212245]; CD274 (BioGRID) [PMID 34400221]; CKAP4 (IntAct/BioGRID) [PMID 26186194, 28514442, 33961781]; COL1A1 (BioGRID) [PMID 33961781]; COL1A2 (BioGRID) [PMID 33961781]; CSE1L (BioGRID) [PMID 29212245]; CSK (BioGRID) [PMID 29212245]; CTNND1 (BioGRID) [PMID 29212245]; CYFIP1 (BioGRID) [PMID 29212245]; CYSLTR2 (IntAct/BioGRID) [PMID 28298427]; DDX10 (BioGRID) [PMID 29212245]; DGAT2L6 (IntAct/BioGRID) [PMID 32296183]; DHRS2 (BioGRID) [PMID 29212245]; DLG1 (BioGRID) [PMID 29212245]; E2F1 (BioGRID) [PMID 12411495]; E2F2 (BioGRID) [PMID 12411495]; E2F3 (BioGRID) [PMID 12411495]; E2F4 (BioGRID) [PMID 12411495]; EEF2 (BioGRID) [PMID 29212245]; EGFR (BioGRID) [PMID 30171075].
RNF144A interacts with EIF3F (BioGRID) [PMID 29212245]; EPB41L3 (BioGRID) [PMID 29212245]; EPHA2 (BioGRID) [PMID 29212245]; EPRS1 (BioGRID) [PMID 29212245]; FTO (BioGRID) [PMID 33961781]; GCN1 (BioGRID) [PMID 29212245]; GNA13 (BioGRID) [PMID 29212245]; GTF3C2 (BioGRID) [PMID 29212245]; HNRNPL (BioGRID) [PMID 28611215]; HSP90B1 (BioGRID) [PMID 29212245]; HSPA2 (BioGRID) [PMID 31406303]; LARS1 (BioGRID) [PMID 29212245]; LIN28B (BioGRID) [PMID 33978933]; MFSD5 (IntAct/BioGRID) [PMID 32296183]; MYL6B (BioGRID) [PMID 29212245]; MYO18A (BioGRID) [PMID 29212245]; MYO5C (BioGRID) [PMID 29212245]; NAE1 (BioGRID) [PMID 33961781]; NEFM (BioGRID) [PMID 29212245]; NPC2 (BioGRID) [PMID 33961781]; PALM (BioGRID) [PMID 29212245]; PAQR6 (IntAct/BioGRID) [PMID 32296183]; PARP1 (BioGRID) [PMID 29212245]; PIK3R1 (BioGRID) [PMID 29212245]; PIK3R2 (BioGRID) [PMID 29212245].
RNF144A interacts with PLCD3 (BioGRID) [PMID 29212245]; PPP1CB (BioGRID) [PMID 29212245]; PRDX1 (BioGRID) [PMID 29212245]; PRKDC (BioGRID) [PMID 24979766, 28450160, 30171075]; PSMB5 (BioGRID) [PMID 29212245]; RAB35 (BioGRID) [PMID 29212245]; RAP2C (BioGRID) [PMID 29212245]; RFT1 (IntAct/BioGRID) [PMID 32296183]; RPL10A (BioGRID) [PMID 29212245]; RPL17 (BioGRID) [PMID 29212245]; RPS4X (BioGRID) [PMID 29212245]; RPS9 (BioGRID) [PMID 29212245]; SCRIB (BioGRID) [PMID 29212245]; SEC22A (IntAct/BioGRID) [PMID 32296183]; SFPQ (BioGRID) [PMID 29212245]; SGTA (IntAct/BioGRID) [PMID 32296183]; SGTB (IntAct/BioGRID) [PMID 32296183]; SLC7A1 (IntAct/BioGRID) [PMID 32296183]; SPECC1 (BioGRID) [PMID 29212245]; SVIL (BioGRID) [PMID 29212245]; TMEM31 (BioGRID) [PMID 32296183]; TMPO (BioGRID) [PMID 29212245]; TPM4 (BioGRID) [PMID 29212245]; UBC (BioGRID) [PMID 28943312]; UBE2D1 (BioGRID) [PMID 29311602].
RNF144A interacts with UBE2G1 (BioGRID) [PMID 33961781]; UBE2H (IntAct/BioGRID) [PMID 19549727]; UBE2K (BioGRID) [PMID 19549727]; UBE2L3 (IntAct/BioGRID/HPRD) [PMID 10431818, 11722579, 19549727, 24979766, 27312108, 29311602 and 1 more]; UBE2L6 (IntAct/BioGRID) [PMID 11722579, 19549727]; UBE2V1 (IntAct/BioGRID) [PMID 19549727]; UBE2V2 (IntAct/BioGRID) [PMID 19549727]; USP21 (BioGRID) [PMID 23105109]; USP32 (BioGRID) [PMID 23105109]; YIF1A (IntAct/BioGRID) [PMID 32296183]; YY1 (BioGRID) [PMID 35103856]; ZDHHC18 (BioGRID) [PMID 30658672]; ZDHHC23 (BioGRID) [PMID 30658672].